Organism: Mus musculus
Source: miEAA, miRPathDB GO Biological process mature

microRNAs (7):
mmu-miR-152-3p, mmu-miR-509-5p, mmu-miR-378a-3p, mmu-miR-148a-3p, mmu-miR-148b-3p, mmu-miR-1960, mmu-miR-3078-5p

microRNA set: positive regulation of lymphocyte activation
